ascus lipid droplet
Saccharomyces cerevisiae S288C, Gene Ontology annotations

Any particle of coalesced lipids in an ascus or ascospore. May include associated proteins.

Identifier: GO:0005633
Synonyms: ascus lipid particle
Parent terms: is a lipid droplet
Aspect: cellular component
Evidence codes: IDA direct assay

Genes annotated directly (1):
- LDS2 (Lds2p): located in, IDA PMID:23966878
